# mitochondrial pyruvate carrier complex

Organism: Drosophila melanogaster
Source: Gene Ontology annotations
Aspect: cellular component
Evidence codes: ISS sequence or structural similarity

An inner mitochondrial protein carrier capable of transporting pyruvate into the mitochondrion.

Genes annotated directly (3):
- CG9396 (uncharacterized protein): part of, ISS
- CG9399 (uncharacterized protein): part of, ISS
- Mpc1 (Mitochondrial pyruvate carrier): part of, ISS

Identifier: GO:7770001
Parent terms: is a inner mitochondrial membrane protein complex; is a transmembrane transporter complex
